Disease: type 1 diabetes mellitus
Species: Mus musculus
Database: Alliance of Genome Resources disease annotations
Description: A diabetes mellitus that is characterized by destruction of pancreatic beta cells resulting in absent or extremely low insulin production.
Identifier: DOID:9744
Synonyms: autoimmune diabetes; brittle diabetes mellitus; CHILDHOOD ONSET DIABETES MELLITUS; diabetes mellitus, type I; IDDM; IDDM1
Parent terms: is a autoimmune disease of endocrine system; is a primary immunodeficiency disease; is a diabetes mellitus
Child terms with annotated genes: latent autoimmune diabetes in adults (1); Wolcott-Rallison syndrome (1); immune dysregulation-polyendocrinopathy-enteropathy-X-linked syndrome (2); type 1 diabetes mellitus 2 (3); type 1 diabetes mellitus 7 (1); type 1 diabetes mellitus 10 (1); type 1 diabetes mellitus 20 (1); type 1 diabetes mellitus 22 (1); Wolfram syndrome (3)
Evidence codes: IEA electronic annotation; TAS traceable author statement

Associated genes (195):
- 1700009N14Rik: implicated via orthology, IEA based on RAN (Hsa)
- Ace: marker via orthology, IEA based on ACE (Hsa) | implicated via orthology, IEA based on ACE (Hsa)
- Ache (acetylcholinesterase): marker via orthology, IEA based on ACHE (Hsa)
- Acp1: implicated via orthology, IEA based on ACP1 (Hsa)
- Adipoq: marker via orthology, IEA based on ADIPOQ (Hsa)
- Adrb1: marker via orthology, IEA based on Adrb1 (Rno)
- Ager: marker via orthology, IEA based on AGER (Hsa)
- Aif1: implicated via orthology, IEA based on AIF1 (Hsa); IEA based on Aif1 (Rno)
- Aldh2: implicated via orthology, IEA based on ALDH2 (Hsa)
- Aoc3 (amine oxidase, copper containing 3): marker via orthology, IEA based on AOC3 (Hsa)
- Apoa1: marker via orthology, IEA based on APOA1 (Hsa)
- Apoa2: marker via orthology, IEA based on APOA2 (Hsa)
- Apob: marker via orthology, IEA based on APOB (Hsa)
- Apoc3: implicated via orthology, IEA based on APOC3 (Hsa); IEA based on Apoc3 (Rno) | marker via orthology, IEA based on APOC3 (Hsa)
- Apoe: marker via orthology, IEA based on APOE (Hsa)
- Apom: implicated via orthology, IEA based on APOM (Hsa)
- Avp: implicated via orthology, IEA based on Avp (Rno)
- B2m: implicated via orthology, IEA based on B2M (Hsa)
- Bank1: implicated via orthology, IEA based on BANK1 (Hsa)
- Bche: implicated via orthology, IEA based on BCHE (Hsa)
- Bglap: marker via orthology, IEA based on BGLAP (Hsa), Bglap (Rno)
- Bglap2: marker via orthology, IEA based on BGLAP (Hsa), Bglap (Rno)
- Bglap3 (bone gamma-carboxyglutamate protein 3): marker via orthology, IEA based on BGLAP (Hsa), Bglap (Rno)
- Btc: implicated via orthology, IEA based on BTC (Hsa)
- C3: marker via orthology, IEA based on C3 (Hsa)
- Casp12: marker via orthology, IEA based on Casp12 (Rno)
- Casp3: marker via orthology, IEA based on Casp3 (Rno)
- Casp9: marker via orthology, IEA based on CASP9 (Hsa)
- Cat: implicated, TAS (Tg(Ins1-Cat,Tyr)25Pne) PMID:16731821; TAS (Tg(Ins1-Cat,Tyr)25Pne) PMID:10515587 | implicated via orthology, IEA based on Cat (Rno)
- Cbl: marker via orthology, IEA based on Cbl (Rno)
- Cblb: implicated via orthology, IEA based on Cblb (Rno); IEA based on CBLB (Hsa), Cblb (Rno)
- Ccl11: marker via orthology, IEA based on Ccl11 (Rno)
- Ccl12: marker via orthology, IEA based on CCL2 (Hsa)
- Ccl2: marker via orthology, IEA based on CCL2 (Hsa)
- Ccl5: implicated via orthology, IEA based on CCL5 (Hsa)
- Ccr2 (C-C motif chemokine receptor 2): implicated via orthology, IEA based on CCR2 (Hsa)
- Ccr5: marker via orthology, IEA based on CCR5 (Hsa), Ccr5 (Rno) | implicated via orthology, IEA based on CCR5 (Hsa)
- Cd14 (CD14 antigen): marker via orthology, IEA based on CD14 (Hsa)
- Cd28: implicated via orthology, IEA based on CD28 (Hsa) | marker via orthology, IEA based on CD28 (Hsa)
- Cd38: implicated via orthology, IEA based on CD38 (Hsa) | implicated, TAS (Cd38<tm1Lnd>) PMID:16585549
- Cd40: marker via orthology, IEA based on CD40 (Hsa)
- Cd40lg: implicated via orthology, IEA based on Cd40lg (Rno) | marker via orthology, IEA based on CD40LG (Hsa)
- Cd80: implicated via orthology, IEA based on CD80 (Hsa)
- Cd86: implicated via orthology, IEA based on CD86 (Hsa)
- Cdk4 (cyclin dependent kinase 4): implicated, TAS (Cdk4<tm1Bbd>) PMID:10319860
- Cel: implicated via orthology, IEA based on CEL (Hsa)
- Cfb: implicated via orthology, IEA based on CFB (Hsa)
- Chi3l1 (chitinase 3 like 1): marker via orthology, IEA based on CHI3L1 (Hsa)
- Clec16a: implicated via orthology, IEA based on CLEC16A (Hsa)
- Cp: marker via orthology, IEA based on CP (Hsa)
- Crp (C-reactive protein, pentraxin-related): marker via orthology, IEA based on CRP (Hsa)
- Ctla4: implicated via orthology, IEA based on CTLA4 (Hsa)
- Cxcl10: marker via orthology, IEA based on CXCL10 (Hsa) | implicated via orthology, IEA based on Cxcl10 (Rno)
- Cxcl12: implicated via orthology, IEA based on CXCL12 (Hsa)
- Cyp27b1: implicated via orthology, IEA based on CYP27B1 (Hsa)
- Cyp2e1: marker via orthology, IEA based on CYP2E1 (Hsa)
- Cyp2r1: implicated via orthology, IEA based on CYP2R1 (Hsa)
- Ddx39b: implicated via orthology, IEA based on DDX39B (Hsa)
- Dnmt3b (DNA methyltransferase 3B): marker via orthology, IEA based on DNMT3B (Hsa)
- Dock8: implicated via orthology, IEA based on Dock8 (Rno)
- Dusp1: marker via orthology, IEA based on Dusp1 (Rno)
- E2f1 (E2F transcription factor 1): implicated, TAS (E2f1<tm1Meg>) PMID:15470032
- Edn1: marker via orthology, IEA based on EDN1 (Hsa)
- Egfr: marker via orthology, IEA based on Egfr (Rno)
- Eif2ak3: implicated via orthology, IEA based on EIF2AK3 (Hsa)
- Ets1: implicated via orthology, IEA based on ETS1 (Hsa)
- F7: implicated via orthology, IEA based on F7 (Hsa)
- Fads2 (fatty acid desaturase 2): marker via orthology, IEA based on Fads2 (Rno)
- Fas: marker via orthology, IEA based on FAS (Hsa)
- Fasl: implicated, TAS (Tg(Ins2-Fasl)24Ach) PMID:9094710 | implicated via orthology, IEA based on Faslg (Rno) | marker via orthology, IEA based on FASLG (Hsa)
- Foxp3: implicated via orthology, IEA based on FOXP3 (Hsa)
- Fuca1: marker via orthology, IEA based on FUCA1 (Hsa)
- G6pc2: implicated, TAS (Tg(H2-Ea-G6pc2)69Tkay) PMID:17143333
- G6pd2: marker via orthology, IEA based on G6PD (Hsa)
- G6pdx: marker via orthology, IEA based on G6PD (Hsa)
- Gad2: implicated, TAS (Gad2<tm1Miya>) PMID:14676944 | implicated via orthology, IEA based on GAD2 (Hsa)
- Gal (galanin and GMAP prepropeptide): marker via orthology, IEA based on GAL (Hsa), Gal (Rno)
- Gc: implicated via orthology, IEA based on GC (Hsa)
- Gh: marker via orthology, IEA based on GH1 (Hsa) | implicated via orthology, IEA based on GH1 (Hsa), Gh1 (Rno)
- Ghr: marker via orthology, IEA based on GHR (Hsa)
- Gimap3: implicated via orthology, IEA based on Gimap5 (Rno)
- Gimap5: implicated via orthology, IEA based on Gimap5 (Rno)
- Gpx3: marker via orthology, IEA based on GPX3 (Hsa)
- Gstm1: implicated via orthology, IEA based on GSTM1 (Hsa)
- Gstm2: implicated via orthology, IEA based on GSTM1 (Hsa)
- Gstm3: implicated via orthology, IEA based on GSTM1 (Hsa)
- Gstm6: implicated via orthology, IEA based on GSTM1 (Hsa)
- Gstt1: marker via orthology, IEA based on Gstt1 (Rno)
- H2-Aa: implicated via orthology, IEA based on HLA-DQA1 (Hsa)
- H2-Ab1: implicated via orthology, IEA based on HLA-DQB1 (Hsa)
- H2-Eb1 (histocompatibility 2, class II antigen E beta): implicated via orthology, IEA based on HLA-DRB1 (Hsa)
- H2-Eb2: implicated via orthology, IEA based on HLA-DRB1 (Hsa)
- H2-I: implicated, TAS (Tg(H2-Ea<d>)12Lt) PMID:8757636
- Hbegf: implicated via orthology, IEA based on HBEGF (Hsa)
- Hdac1 (histone deacetylase 1): marker via orthology, IEA based on HDAC1 (Hsa)
- Hdac2: marker via orthology, IEA based on HDAC2 (Hsa)
- Hdac3: marker via orthology, IEA based on HDAC3 (Hsa)
- Hnf1a: implicated via orthology, IEA based on HNF1A (Hsa)
- Hp: marker via orthology, IEA based on Hp (Rno)
- Hsd11b2: marker via orthology, IEA based on HSD11B2 (Hsa)
- Iapp: marker via orthology, IEA based on IAPP (Hsa)
- Ica1: implicated via orthology, IEA based on ICA1 (Hsa)
- Icam1: implicated via orthology, IEA based on ICAM1 (Hsa) | marker via orthology, IEA based on ICAM1 (Hsa)
- Ifng: implicated, TAS (Ifng<tm1Ts>) PMID:11714835 | implicated via orthology, IEA based on Ifng (Rno)
- Ifngr2: implicated, TAS (Ifngr2<tm1Pbro>) PMID:11714835
- Igf1: implicated via orthology, IEA based on IGF1 (Hsa) | marker via orthology, IEA based on IGF1 (Hsa)
- Igf2: marker via orthology, IEA based on Igf2 (Rno)
- Igf2r: implicated via orthology, IEA based on IGF2R (Hsa)
- Igfbp3: implicated via orthology, IEA based on IGFBP3 (Hsa) | marker via orthology, IEA based on IGFBP3 (Hsa)
- Ighm (immunoglobulin heavy constant mu): implicated, TAS PMID:15448087; TAS (Ighm<tm1Cgn>) PMID:8920894
- Il10: marker via orthology, IEA based on IL10 (Hsa)
- Il15: marker via orthology, IEA based on IL15 (Hsa)
- Il18 (interleukin 18): marker via orthology, IEA based on IL18 (Hsa)
- Il1a: marker via orthology, IEA based on IL1A (Hsa)
- Il1b: marker via orthology, IEA based on IL1B (Hsa)
- Il1r1: implicated, TAS (Il1r1<tm1Roml>) PMID:14693705 | implicated via orthology, IEA based on IL1R1 (Hsa)
- Il1rn: marker via orthology, IEA based on IL1RN (Hsa)
- Il2: implicated via orthology, IEA based on IL2 (Hsa)
- Il2ra: implicated via orthology, IEA based on IL2RA (Hsa)
- Il4: implicated, TAS (Il4<tm1Cgn>) PMID:9703318
- Il6: implicated via orthology, IEA based on IL6 (Hsa) | marker via orthology, IEA based on IL6 (Hsa)
- Ins1: implicated via orthology, IEA based on INS (Hsa)
- Ins2: implicated, TAS (Ins2<tm1Jja>) PMID:12925730; TAS (Ins2<Akita>) PMID:22297672; TAS (Tg(Ins2*Y16A)3Ell) PMID:15889095; 1 more | implicated via orthology, IEA based on INS (Hsa); IEA based on INS (Hsa), Ins2 (Rno)
- Irak3: implicated, TAS (Irak3<tm1Flv>) PMID:24696448
- Isl1: implicated via orthology, IEA based on ISL1 (Hsa)
- Lgals3: marker via orthology, IEA based on Lgals3 (Rno)
- Lipc: marker via orthology, IEA based on LIPC (Hsa)
- Lta: marker via orthology, IEA based on LTA (Hsa) | implicated via orthology, IEA based on LTA (Hsa)
- Mbd2: implicated, TAS (Mbd2<tm1Bh>) PMID:34420035
- Mbl2: implicated via orthology, IEA based on MBL2 (Hsa)
- Mir126a: marker via orthology, IEA based on MIR126 (Hsa)
- Mir146: implicated via orthology, IEA based on MIR146A (Hsa)
- Mir155: implicated via orthology, IEA based on MIR155 (Hsa)
- Mt2: implicated via orthology, IEA based on MT2A (Hsa)
- Mthfr: implicated via orthology, IEA based on MTHFR (Hsa)
- Ncam1: marker via orthology, IEA based on NCAM1 (Hsa)
- Neurod1: implicated via orthology, IEA based on NEUROD1 (Hsa)
- Nos2: implicated, TAS (Tg(Ins2-Nos2)31Okam) PMID:9446547; TAS (Tg(Ins2-Nos2)40Okam) PMID:8499320; TAS (Tg(Ins2-Nos2)40Okam) PMID:16936199
- Notch4 (notch 4): implicated via orthology, IEA based on NOTCH4 (Hsa)
- Pax4: implicated via orthology, IEA based on PAX4 (Hsa)
- Pdx1 (pancreatic and duodenal homeobox 1): implicated, TAS PMID:18155690
- Plat: marker via orthology, IEA based on PLAT (Hsa)
- Pon1: marker via orthology, IEA based on PON1 (Hsa)
- Ppbp: marker via orthology, IEA based on PPBP (Hsa)
- Prf1: implicated, TAS (Prf1<tm1Clrk>) PMID:10946317
- Prrc2a: implicated via orthology, IEA based on PRRC2A (Hsa)
- Prss2: marker via orthology, IEA based on Prss2 (Rno)
- Pth: implicated via orthology, IEA based on PTH (Hsa)
- Ptpn22: implicated via orthology, IEA based on PTPN22 (Hsa); IEA based on PTPN22 (Hsa), Ptpn22 (Rno)
- Ptprn: implicated via orthology, IEA based on PTPRN (Hsa), Ptprn (Rno)
- Ptprn2: implicated, TAS (Ptprn2<tm1Aln>) PMID:12535631 | implicated via orthology, IEA based on PTPRN2 (Hsa)
- Ran: implicated via orthology, IEA based on RAN (Hsa)
- Rasl2-9: implicated via orthology, IEA based on RAN (Hsa)
- Reg1: implicated via orthology, IEA based on REG1A (Hsa)
- Reg2: implicated via orthology, IEA based on REG1A (Hsa)
- Retn: marker via orthology, IEA based on RETN (Hsa)
- Rspo1: marker via orthology, IEA based on Rspo1 (Rno)
- Runx2 (runt related transcription factor 2): marker via orthology, IEA based on Runx2 (Rno)
- Sele: marker via orthology, IEA based on SELE (Hsa)
- Sell: implicated, TAS (Sell<tm1Flv>) PMID:14734611
- Senp1: implicated, TAS (Senp1<tm1Wami>) PMID:26596471
- Serpina7: marker via orthology, IEA based on SERPINA7 (Hsa)
- Serpinf1: marker via orthology, IEA based on SERPINF1 (Hsa)
- Sh2b3: implicated via orthology, IEA based on SH2B3 (Hsa)
- Slc11a1: implicated via orthology, IEA based on SLC11A1 (Hsa)
- Slc18a2: marker via orthology, IEA based on SLC18A2 (Hsa) | implicated via orthology, IEA based on Slc18a2 (Rno)
- Sod1: implicated via orthology, IEA based on SOD1 (Hsa)
- Sod2: implicated via orthology, IEA based on SOD2 (Hsa)
- Srebf2: implicated via orthology, IEA based on SREBF2 (Hsa)
- Stat4: implicated, TAS (Stat4<tm1Gru>) PMID:15041039; TAS (Stat4<tm1Gru>) PMID:15596856
- Tap1: implicated via orthology, IEA based on TAP1 (Hsa)
- Tap2: implicated via orthology, IEA based on TAP2 (Hsa)
- Tbp: implicated via orthology, IEA based on TBP (Hsa)
- Tcra: implicated, TAS (Tg(TcraAI4)1Dvs) PMID:10725754
- Tgfb1 (transforming growth factor, beta 1): marker via orthology, IEA based on TGFB1 (Hsa)
- Thbd: marker via orthology, IEA based on THBD (Hsa)
- Timp1 (tissue inhibitor of metalloproteinase 1): marker via orthology, IEA based on TIMP1 (Hsa)
- Timp2: marker via orthology, IEA based on TIMP2 (Hsa)
- Tlr2: implicated via orthology, IEA based on TLR2 (Hsa)
- Tlr3: implicated via orthology, IEA based on TLR3 (Hsa)
- Tlr4: marker via orthology, IEA based on TLR4 (Hsa)
- Tnf: implicated via orthology, IEA based on TNF (Hsa)
- Tnfrsf11b: marker via orthology, IEA based on Tnfrsf11b (Rno)
- Tnfsf10: marker via orthology, IEA based on TNFSF10 (Hsa)
- Tnfsf11: marker via orthology, IEA based on Tnfsf11 (Rno)
- Tnfsf4: implicated, TAS (Tnfsf4<tm1Shr>) PMID:14662903
- Trf: implicated via orthology, IEA based on TF (Hsa)
- Ugt1a1: marker via orthology, IEA based on Ugt1a1 (Rno)
- Vav1: marker via orthology, IEA based on Vav1 (Rno)
- Vcam1: marker via orthology, IEA based on VCAM1 (Hsa)
- Vwf: marker via orthology, IEA based on Vwf (Rno)
- Wfs1 (wolframin ER transmembrane glycoprotein): implicated via orthology, IEA based on WFS1 (Hsa)
- Xylt1: implicated via orthology, IEA based on XYLT1 (Hsa)
- Yy1: implicated via orthology, IEA based on Yy1 (Rno)
- Zpbp2: marker via orthology, IEA based on ZPBP2 (Hsa)

Shown not to apply (13):
- B2m : not implicated, TAS (B2m<tm1Unc>) PMID:8314025; TAS PMID:12750472
- Casp3 : not implicated, TAS (Casp3<tm1Mak>) PMID:15831467
- Cd4 (CD4 antigen): not implicated, TAS (Cd4<tm1Knw>) PMID:10725754
- Ciita (class II transactivator): not implicated, TAS (Ciita<tm1Ccum>) PMID:10201997
- Ctnna2 (catenin alpha 2): not implicated, TAS (Ctnna2<tm1Mta>) PMID:12750472
- Fas : not implicated, TAS (Fas<lpr>) PMID:10946317
- H2-I : not implicated, TAS (Tg(H2-Ea<d>)5Lt) PMID:8757636
- Ighm : not implicated, TAS (Ighm<tm1Cgn>) PMID:8920894; TAS (Ighm<tm1Cgn>) PMID:12516557
- Ins1 : not implicated, TAS (Ins1<tm1Jja>) PMID:12925730
- Parp1 (poly (ADP-ribose) polymerase family, member 1): not implicated, TAS (Parp1<tm1Hsmm>) PMID:10051636
- Stat4 : not implicated, TAS (Stat4<tm1Gru>) PMID:15041039
- Tcrb (T cell receptor beta chain): not implicated, TAS (Tg(TcrbAI4)1Dvs) PMID:10725754
- Tlr2 : not implicated, TAS (Tlr2<tm1Aki>) PMID:17707128

Further genes annotated to more specific terms (2):
- Cisd2 (CDGSH iron sulfur domain 2)
- mt-Nd1 (NADH dehydrogenase 1, mitochondrial)
